Organism: Mus musculus
Source: Gene Ontology annotations
Aspect: molecular function
Evidence codes: IEA electronic annotation; ISO sequence orthology; ISS sequence or structural similarity

Genes annotated directly (1):
- Ubiad1 (UbiA prenyltransferase domain containing 1): enables, ISS; IEA; ISO

GO term: menadiol geranylgeranyltransferase activity
Catalysis of the reaction: menadiol + (2E,6E,10E)-geranylgeranyl diphosphate = menaquinol-4 + diphosphate.
Identifier: GO:0120566
Parent terms: is a prenyltransferase activity
